# DUBm complex

Organism: Drosophila melanogaster
Source: Gene Ontology annotations
Aspect: cellular component
Evidence codes: IBA biological aspect of ancestor; IDA direct assay; IEA electronic annotation

A protein complex that forms part of SAGA-type complexes SAGA and SLIK, and mediates deubiquitination of histone H2B. In S. cerevisiae, the DUBm consists of the proteins Ubp8p, Sgf11p, Sus1p, and Sgf73p.

Genes annotated directly (4):
- e(y)2 (enhancer of yellow 2): part of, IDA PMID:24493646; IBA; IEA
- e(y)2b (enhancer of yellow 2b): part of, IBA; IEA
- not (non-stop): part of, IDA PMID:24493646
- Sgf11 (SAGA associated factor 11kDa): part of, IDA PMID:24493646; IEA

Identifier: GO:0071819
Synonyms: deubiquitinating module; deubiquitination module
Parent terms: is a nuclear protein-containing complex
